Disease: bronchiectasis 3
Species: Homo sapiens
Database: Rat Genome Database disease ontology annotations
Description: A bronchiectasis that has material basis in mutation in the gene encoding the gamma subunit of the epithelial sodium channel.
Identifier: DOID:0080528
Synonyms: BESC3; bronchiectasis with or without elevated sweat chloride 3
Parent terms: is a autosomal dominant disease; is a bronchiectasis
Evidence codes: EXP inferred from experiment; IAGP association of genotype and phenotype

Genes annotated directly (1):
- SCNN1G (sodium channel epithelial 1 subunit gamma): EXP from CTD; IAGP from ClinVar; IAGP from OMIM; 7 more
